Gene set: Charcot-Marie-Tooth disease type 1E ORPHA:90658
Species: Homo sapiens
Database: Enrichr library Orphanet Augmented 2021
Set type: genes associated with a disease
Resource: http://www.orphadata.org/

Genes (101):
- AMOTL2 (angiomotin like 2)
- ANGPTL2 (angiopoietin like 2)
- ANTXR1 (ANTXR cell adhesion molecule 1)
- ARHGEF17 (Rho guanine nucleotide exchange factor 17)
- BGN (biglycan)
- C1QTNF1 (C1q and TNF related 1)
- C1QTNF5 (C1q and TNF related 5)
- CAVIN1 (caveolae associated protein 1)
- CCN1 (cellular communication network factor 1)
- CCN2 (cellular communication network factor 2)
- CD276 (CD276 molecule)
- CDC42EP1 (CDC42 effector protein 1)
- CDC42EP4 (CDC42 effector protein 4)
- CERCAM (cerebral endothelial cell adhesion molecule)
- CHST3 (carbohydrate sulfotransferase 3)
- CNRIP1 (cannabinoid receptor interacting protein 1)
- COL12A1 (collagen type XII alpha 1 chain)
- COL3A1 (collagen type III alpha 1 chain)
- COL4A1 (collagen type IV alpha 1 chain)
- COL4A2 (collagen type IV alpha 2 chain)
- COL6A1 (collagen type VI alpha 1 chain)
- CRYAB (crystallin alpha B)
- CSPG4 (chondroitin sulfate proteoglycan 4)
- CTSL (cathepsin L)
- DAB2 (DAB adaptor protein 2)
- DDR2 (discoidin domain receptor tyrosine kinase 2)
- DLC1 (DLC1 Rho GTPase activating protein)
- DOCK1 (dedicator of cytokinesis 1)
- EFEMP1 (EGF-like fibulin extracellular matrix protein 1)
- EHD2 (EH domain containing 2)
- EMP1 (epithelial membrane protein 1)
- EPAS1 (endothelial PAS domain protein 1)
- EPB41L1 (erythrocyte membrane protein band 4.1 like 1)
- FAM114A1 (family with sequence similarity 114 member A1)
- FAM20C (FAM20C golgi associated secretory pathway kinase)
- FBN1 (fibrillin 1)
- FERMT2 (FERM domain containing kindlin 2)
- FKBP9 (FKBP prolyl isomerase 9)
- FN1 (fibronectin 1)
- GFPT2 (glutamine--fructose-6-phosphate transaminase 2)
- GNG12 (G protein subunit gamma 12)
- HSPB8 (heat shock protein family B (small) member 8)
- HTRA1 (HtrA serine peptidase 1)
- ITGAV (integrin subunit alpha V)
- ITGB5 (integrin subunit beta 5)
- KIRREL1 (kirre like nephrin family adhesion molecule 1)
- KITLG (KIT ligand)
- LAMB1 (laminin subunit beta 1)
- LAMB2 (laminin subunit beta 2)
- LHFPL6 (LHFPL tetraspan subfamily member 6)
- LIFR (LIF receptor subunit alpha)
- LIMCH1 (LIM and calponin homology domains 1)
- LMOD1 (leiomodin 1)
- LUM (lumican)
- MMP2 (matrix metallopeptidase 2)
- MPDZ (multiple PDZ domain crumbs cell polarity complex component)
- MRAS (muscle RAS oncogene homolog)
- NES (nestin)
- NNMT (nicotinamide N-methyltransferase)
- NRP1 (neuropilin 1)
- OLFML2B (olfactomedin like 2B)
- PALLD (palladin, cytoskeletal associated protein)
- PARVA (parvin alpha)
- PDGFRL (platelet derived growth factor receptor like)
- PHLDB1 (pleckstrin homology like domain family B member 1)
- PLPP3 (phospholipid phosphatase 3)
- PLSCR4 (phospholipid scramblase 4)
- PMP22 (peripheral myelin protein 22)
- PPIC (peptidylprolyl isomerase C)
- PPP1R3C (protein phosphatase 1 regulatory subunit 3C)
- PRRG1 (proline rich and Gla domain 1)
- PRRX1 (paired related homeobox 1)
- PTPN21 (protein tyrosine phosphatase non-receptor type 21)
- PXDC1 (PX domain containing 1)
- RAB3IL1 (RAB3A interacting protein like 1)
- RAPH1 (Ras association (RalGDS/AF-6) and pleckstrin homology domains 1)
- RBFOX2 (RNA binding fox-1 homolog 2)
- RHBDF1 (rhomboid 5 homolog 1)
- RND3 (Rho family GTPase 3)
- RUSC2 (RUN and SH3 domain containing 2)
- S100A16 (S100 calcium binding protein A16)
- SASH1 (SAM and SH3 domain containing 1)
- SCARA3 (scavenger receptor class A member 3)
- SCARB2 (scavenger receptor class B member 2)
- SDC2 (syndecan 2)
- SDC3 (syndecan 3)
- SH3BP4 (SH3 domain binding protein 4)
- SH3PXD2B (SH3 and PX domains 2B)
- SPRED1 (sprouty related EVH1 domain containing 1)
- SRPX (sushi repeat containing protein X-linked)
- SRPX2 (sushi repeat containing protein X-linked 2)
- STARD13 (StAR related lipid transfer domain containing 13)
- SYDE1 (synapse defective Rho GTPase activating protein 1)
- SYNC (syncoilin, intermediate filament protein)
- TBX2 (T-box transcription factor 2)
- TEAD1 (TEA domain transcription factor 1)
- TIMP2 (TIMP metallopeptidase inhibitor 2)
- TIMP3 (TIMP metallopeptidase inhibitor 3)
- TNS2 (tensin 2)
- WWTR1 (WW domain containing transcription regulator 1)
- ZCCHC24 (zinc finger CCHC-type containing 24)
